Compounds and their targets, Probes & Drugs
Organism: Homo sapiens

PD187188: MAOB (biochemical pActivity 5.04); MAOA (biochemical pActivity 4.67)
PD166897: MAOB (biochemical pActivity 5.05)
TT01001: MAOB (biochemical pActivity 5.05); ALB (biochemical pActivity 4.34)
FA-70: MAOB (biochemical pActivity 5.06); MAOA (biochemical pActivity 8.24)
Nrf2-ARE/hMAO-B/QR2 modulator 1: MAOB (biochemical pActivity 5.09)
PD186773: MAOB (biochemical pActivity 5.11; cellular pActivity 5.12)
PD178440: MAOB (biochemical pActivity 5.15)
PD187187: MAOB (biochemical pActivity 5.15); MAOA (biochemical pActivity 4.91)
ETHYL FERULATE: MAOB (biochemical pActivity 5.17)
BENZYLPHENYLETHER: MAOB (biochemical pActivity 5.18)
Trans-2-fluoro-2-phenylcyclopropylamin: MAOB (biochemical pActivity 5.19); MAOA (biochemical pActivity 4.92)
PD180403: MAOB (biochemical pActivity 5.19); MAOA (biochemical pActivity 5.03)
Bizine: MAOB (biochemical pActivity 5.19); MAOA (biochemical pActivity 5.59); KDM1A (biochemical pActivity 7.23; cellular pActivity 7.23)
PD181505: MAOB (biochemical pActivity 5.2)
PD085938: MAOB (biochemical pActivity 5.22); MAOA (biochemical pActivity 4.17); CISD1 (biochemical pActivity 6.07)
PD179910: MAOB (biochemical pActivity 5.27)
MAO-B-IN-17: MAOB (biochemical pActivity 5.29)
PD217225: MAOB (biochemical pActivity 5.3); MAOA (biochemical pActivity 6.4)
ESUPRONE: MAOB (biochemical pActivity 5.3); MAOA (inhibitor; biochemical pActivity 8.1)
PD178355: MAOB (biochemical pActivity 5.34); MAOA (biochemical pActivity 7.66)
PD179705: MAOB (biochemical pActivity 5.4); MAOA (biochemical pActivity 4.54)
PD220126: MAOB (biochemical pActivity 5.4); MAOA (biochemical pActivity 5.27)
PD137252: MAOB (biochemical pActivity 5.43); MAOA (covalent; biochemical pActivity 4.88)
PD223550: MAOB (biochemical pActivity 5.44)
PD217440: MAOB (biochemical pActivity 5.44); MAOA (biochemical pActivity 5.19)
PD217869: MAOB (biochemical pActivity 5.48; cellular pActivity 6.6)
N2-[4-(benzyloxy)benzyl]glycinamide: MAOB (biochemical pActivity 5.5); MAOA (biochemical pActivity 5.07)
PD217940: MAOB (biochemical pActivity 5.53)
PD218513: MAOB (biochemical pActivity 5.55)
RN-1: MAOB (biochemical pActivity 5.55); KDM1A (inhibitor; biochemical pActivity 6.58); MAOA (biochemical pActivity 6.29)
PD242169: MAOB (biochemical pActivity 5.56)
PD085064: MAOB (biochemical pActivity 5.58); KDM1A (biochemical pActivity 7.34)
Benzyl 2-naphthyl ether: MAOB (biochemical pActivity 5.59); ALOX5 (biochemical pActivity 5.07)
PD181037: MAOB (biochemical pActivity 5.6)
(+/-)-2-Phenylthiomorpholine: MAOB (biochemical pActivity 5.65); MAOA (biochemical pActivity 4.97)
PD178435: MAOB (biochemical pActivity 5.66)
compound 32 [PMID: 38047891]: MAOB (biochemical pActivity 5.68); KCNH2 (cellular pActivity 5.1); GPR183 (antagonist; biochemical pActivity 8.07; cellular pActivity 7.5)
PD218546: MAOB (biochemical pActivity 5.68; cellular pActivity 5.68); MAOA (biochemical pActivity 4.68)
PD182604: MAOB (biochemical pActivity 5.7); MAOA (biochemical pActivity 5.92)
PD217859: MAOB (biochemical pActivity 5.71)
